microRNA set: response to peptide hormone
Species: Homo sapiens
Database: miEAA, miRPathDB GO Biological process mature

microRNAs (47):
- hsa-let-7f-2-3p
- hsa-miR-1-3p
- hsa-miR-1181
- hsa-miR-124-3p
- hsa-miR-125a-5p
- hsa-miR-126-3p
- hsa-miR-128-3p
- hsa-miR-130a-3p
- hsa-miR-133a-3p
- hsa-miR-133b
- hsa-miR-135a-5p
- hsa-miR-138-5p
- hsa-miR-139-5p
- hsa-miR-143-3p
- hsa-miR-144-3p
- hsa-miR-145-5p
- hsa-miR-146a-5p
- hsa-miR-148a-3p
- hsa-miR-155-5p
- hsa-miR-181a-5p
- hsa-miR-181b-5p
- hsa-miR-182-5p
- hsa-miR-184
- hsa-miR-185-5p
- hsa-miR-196b-3p
- hsa-miR-199a-5p
- hsa-miR-200b-3p
- hsa-miR-200c-3p
- hsa-miR-206
- hsa-miR-21-5p
- hsa-miR-22-3p
- hsa-miR-221-3p
- hsa-miR-223-3p
- hsa-miR-26a-5p
- hsa-miR-29a-3p
- hsa-miR-29b-3p
- hsa-miR-29c-3p
- hsa-miR-3177-3p
- hsa-miR-339-3p
- hsa-miR-33a-5p
- hsa-miR-33b-5p
- hsa-miR-34a-5p
- hsa-miR-429
- hsa-miR-448
- hsa-miR-451a
- hsa-miR-625-3p
- hsa-miR-96-5p
